Organism: Homo sapiens
Source: Harmonizome dataset HPO Gene-Disease Associations
Set type: phenotype
Association: gene-phenotype associations by mapping disease genes to disease phenotypes
Measurement: association by data aggregation

Genes (38):
NOD2, GNA11, IL12RB2, MSH6, MLH1, LRP5, FGFR2, ANTXR1, GALK1, STAT4, MEFV, SOST, VHL, TLR4, SDHD, SDHB, PIK3CA, L1CAM, ERF, CASR, AKT1, C4A, PRF1, PMS2, ALX4,
HLA-B, PTEN, TSC1, MSH2, KLLN, FGFR3, TCF12, NF2, TWIST1, IL10, TSC2, SDHC, IL23R

Gene set: abnormality of intracranial pressure
A deviation from the norm of the intracranial pressure. (Human Phenotype Ontology, HP_0012640)
Link: http://compbio.charite.de/hpoweb/showterm?id=HP:0012640
